MMP11
Homo sapiens, Harmonizome dataset MSigDB Cancer Gene Co-expression Modules

matrix metallopeptidase 11. Proteins of the matrix metalloproteinase (MMP) family are involved in the breakdown of extracellular matrix in normal physiological processes, such as embryonic development, reproduction, and tissue remodeling, as well as in disease processes, such as arthritis and metastasis. Most MMP's are secreted as inactive proproteins which are activated when cleaved by extracellular proteinases. However, the enzyme encoded by this gene is activated intracellularly by furin within the constitutive secretory pathway. Also in contrast to other MMP's, this enzyme cleaves alpha 1-proteinase inhibitor but weakly degrades structural proteins of the extracellular matrix. [provided by RefSeq, Jul 2008] (NCBI Entrez Gene Database, 4320)

Link: http://www.broadinstitute.org/gsea/msigdb/cards/GNF2_MMP11
Set type: co-expressed gene
Association: gene-gene associations by co-expression of genes across collections of microarray samples
Measurement: gene expression by microarray or RNA-seq

Genes (41):
GDF15, HSD17B1, RHOBTB1, PSG2, EGFL6, HSD3B1, PSG6, CAPN6, PAGE4, TIMP2, ENDOU, CRH, PSG3, SEMA3B, EBI3, GCM1, CRIM1, PAPPA2, PSG5, GH2, PSG4, CYP19A1, VGLL1, TFAP2A, INSL4,
PSG7, LGALS14, PSG1, MAN1C1, MAFF, PSG9, PLAC1, MMP11, KISS1, ADAM12, LEP, PAPPA, IGFBP1, SVEP1, CSH1, ALPP
